# TMC5

Organism: Homo sapiens
Source: miEAA, miRTarBase mature

microRNAs (18):
- hsa-miR-1202
- hsa-miR-3194-5p
- hsa-miR-3605-3p
- hsa-miR-3613-3p
- hsa-miR-3920
- hsa-miR-3972
- hsa-miR-431-5p
- hsa-miR-4635
- hsa-miR-4738-5p
- hsa-miR-5006-5p
- hsa-miR-506-5p
- hsa-miR-511-5p
- hsa-miR-548c-3p
- hsa-miR-622
- hsa-miR-6771-3p
- hsa-miR-6832-5p
- hsa-miR-873-3p
- hsa-miR-892c-5p
